Organism: Rattus norvegicus
Source: Gene Ontology annotations
Aspect: molecular function
Evidence codes: IEA electronic annotation; ISS sequence or structural similarity

Genes annotated directly (1):
- Gpi: enables, ISS; IEA

GO term: glucose-6-phosphate 1-epimerase activity
Catalysis of the reaction: alpha-D-glucose 6-phosphate = beta-D-glucose 6-phosphate.
Identifier: GO:0047938
Synonyms: glucose-6 phosphate 1-epimerase activity
Parent terms: is a racemase and epimerase activity, acting on carbohydrates and derivatives
